P9.aa
Caenorhabditis elegans, Alliance of Genome Resources curated wild-type expression

post-embryonic cell of pedigree P9.aa

Identifier: WBbt:0007270
Parent terms: is a post-embryonic cell

Genes expressed here (2):
- mab-5 (Homeobox protein mab-5): (Nematoda Life Stage, immunohistochemistry) PMID:8103754
- pag-3 (Zinc finger protein GFI1 homolog pag-3): (Nematoda Life Stage, immunohistochemistry) PMID:11923211
